# Chromosome 9

Organism: Homo sapiens
Source: miEAA, miRBase Chromosomes precursor

microRNAs (86):
hsa-mir-12126 hsa-mir-873 hsa-mir-6854 hsa-mir-4665 hsa-mir-4475 hsa-mir-6855 hsa-mir-455 hsa-mir-7-1 hsa-mir-3927 hsa-mir-600 hsa-mir-4477a hsa-mir-181a-2 hsa-mir-876 hsa-mir-24-1 hsa-mir-219a-2 hsa-mir-4674 hsa-mir-548au hsa-mir-1299 hsa-mir-6877 hsa-mir-204 hsa-mir-601 hsa-mir-2861 hsa-let-7d hsa-mir-6852 hsa-mir-4669
hsa-mir-3910-2 hsa-mir-4540 hsa-let-7a-1 hsa-mir-4479 hsa-mir-7114 hsa-mir-126 hsa-mir-7702 hsa-mir-3689f hsa-mir-6081 hsa-mir-4289 hsa-mir-3651 hsa-mir-6851 hsa-mir-3621 hsa-mir-3689a hsa-mir-4477b hsa-mir-4476 hsa-mir-6722 hsa-mir-3689c hsa-let-7f-1 hsa-mir-3960 hsa-mir-3910-1 hsa-mir-4673 hsa-mir-199b hsa-mir-4672 hsa-mir-3074
hsa-mir-101-2 hsa-mir-4473 hsa-mir-1302-9 hsa-mir-219b hsa-mir-602 hsa-mir-147a hsa-mir-3689e hsa-mir-12117 hsa-mir-31 hsa-mir-32 hsa-mir-4291 hsa-mir-4292 hsa-mir-23b hsa-mir-4478 hsa-mir-1302-8 hsa-mir-2278 hsa-mir-3911 hsa-mir-4670 hsa-mir-4474 hsa-mir-4668 hsa-mir-8081 hsa-mir-3689b hsa-mir-4290 hsa-mir-181b-2 hsa-mir-7150
hsa-mir-3153 hsa-mir-27b hsa-mir-6853 hsa-mir-3152 hsa-mir-548aw hsa-mir-4667 hsa-mir-3689d-2 hsa-mir-491 hsa-mir-6856 hsa-mir-3689d-1 hsa-mir-3154
